# Additional findings_Paediatric (part 3 of 4)

Organism: Homo sapiens
Source: PanelApp Australia gene panels (green: diagnostic grade; amber: borderline; red: low evidence)

This panel is for use by the Acute Care Genomics flagship, Additional Findings sub-study. It is based on the newborn screening list devised by the BabySeq project (PMID: 28079900): Category A genes have been annotated Green: high penetrance childhood onset disorders, definitive evidence for gene-disease association Category B genes have been annotated Amber: moderate penetrance/evidence, but actionable in childhood Category C genes have been annotated Red: limited gene-disease association. These genes are not analysed. The panel also incorporates the Paediatric Additional Findings Treatable and Untreatable panels developed by Melbourne Genomic Health Alliance for the BabyBeyond project (PMID: 31974413), and the panel used by the NC Nexus study (PMID:30851990).

Genes on the panel, continued:
- KCNJ8: red, (monoallelic; Sudden infant death syndrom)
- KCNQ1: amber, (monoallelic; Jervell and Lange-Nielsen syndrome; Long QT syndrome-1)
- KCNQ1OT1: red, (unknown; Beckwith-Wiedemann syndrome)
- KCNQ2: red, (monoallelic; Epilepsy, benign neonatal)
- KCNQ3: red, (monoallelic; Epilepsy, benign neonatal)
- KCNQ4 (potassium voltage-gated channel subfamily Q member 4): green, (monoallelic; Deafness, autosomal dominant)
- KCTD7: green, (biallelic; Epilepsy, progressive myoclonic)
- KDM5B: red, (monoallelic; Congenital heart disease)
- KDM6A: green, (x-linked; Kabuki syndrome 2)
- KIF1B: red, (monoallelic; Charcot-Marie-Tooth disease)
- KIF21A: green, (monoallelic; Fibrosis of extraocular muscles, congenital)
- KIF22: red, (monoallelic; Spondyloepimetaphyseal dysplasia with joint laxity, type 2)
- KIFBP: red, (biallelic; Goldberg-Shprintzen megacolon syndrome)
- KIT: green, (monoallelic; Piebaldism)
- KLF1: green, (monoallelic; Dyserythropoietic anaemia, congenital, type IV, MIM# 613673; MONDO:0013355) PMID:21055716 PMID:33339573
- KLHL40: green, (biallelic; Nemaline myopathy)
- KLHL41: green, (biallelic; Nemaline myopathy)
- KMT2D: green, (monoallelic; Kabuki syndrome 1)
- KPTN (kaptin, actin binding protein): red, (biallelic; Macrocephaly, neurodevelopmental delay, and seizures)
- KRAS: green, (monoallelic; Noonan syndrome)
- KRIT1: amber, (monoallelic; Cerebral cavernous malformations-1 MIM# 116860)
- KRT14: green, (monoallelic; Epidermolysis bullosa simplex)
- KRT16: green, (monoallelic; Pachyonychia congenita)
- KRT17: green, (monoallelic; Pachyonychia congenita)
- KRT18: red, (monoallelic; Cirrhosis, cryptogenic)
- KRT5: green, (monoallelic; Epidermolysis bullosa simplex)
- KRT6A (keratin 6A): green, (monoallelic; Pachyonychia congenita)
- KRT6B: red, (monoallelic; Pachyonychia congenita)
- KRT8: red, (monoallelic; Cirrhosis, cryptogenic)
- L1CAM: green, (x-linked; X-linked hydrocephalus syndrome)
- LAMA2: green, (biallelic; Muscular dystrophy, congenital merosin-deficient)
- LAMA3: green, (biallelic; Epidermolysis bullosa, junctional)
- LAMA4: red, (monoallelic; Cardiomyopathy, dilated)
- LAMB2 (laminin subunit beta 2): green, (biallelic; Pierson syndrome)
- LAMB3: green, (biallelic; Epidermolysis bullosa, junctional)
- LAMC2: green, (biallelic; Epidermolysis bullosa, junctional)
- LAMP2: green, (x-linked; Danon disease)
- LARGE1: green, (biallelic; Walker-Warburg syndrome)
- LARS1 (leucyl-tRNA synthetase 1): red, (biallelic; Infantile liver failure syndrome)
- LARS2: green, (biallelic; Perrault syndrome)
- LBR: red, (monoallelic; Pelger-Huet anomaly; Reynolds syndrome)
- LDB3: red, (monoallelic; Myofibrillar myopathy)
- LDLR: green, (monoallelic; Hypercholesterolemia)
- LEPR (leptin receptor): green, (biallelic; Obesity, morbid, due to leptin receptor deficiency)
- LGI1 (leucine rich glioma inactivated 1): red, (monoallelic; Epilepsy, familial temporal lobe, 1)
- LHB: red, (biallelic; Hypogonadism)
- LHFPL5: green, (biallelic; Deafness, autosomal recessive)
- LHX3: green, (biallelic; Pituitary hormone deficiency, combined)
- LIFR: green, (biallelic; Stuve-Wiedemann syndrome)
- LIG4: green, (biallelic; Severe combined immunodeficiency with sensitivity to ionizing radiation)
- LIPA: green, (biallelic; Wolman syndrome)
- LITAF: green, (monoallelic; Charcot-Marie-Tooth disease)
- LMBRD1: green, (biallelic; Methylmalonic aciduria and homocystinuria)
- LMNA: amber, (monoallelic; Emery-Dreifuss muscular dystrophy 2; Charcot-Marie-Tooth disease)
- LMNB2: red, (monoallelic; Lipodystrophy, partial)
- LMOD3 (leiomodin 3): green, (biallelic; Nemaline myopathy)
- LMX1B: green, (monoallelic; Nail patella syndrome)
- LOXHD1: green, (biallelic; Deafness, autosomal recessive)
- LPIN2: red, (biallelic; Majeed syndrome)
- LPP: red, (monoallelic; Tetralogy of Fallot)
- LRP2: green, (biallelic; Donnai-Barrow syndrome)
- LRP4: green, (biallelic; Cenani-Lenz syndactyly syndrome)
- LRP5: green, (monoallelic; Osteopetrosis, autosomal dominant; Osteoporosis-pseudoglioma syndrome)
- LRPPRC (leucine rich pentatricopeptide repeat containing): green, (biallelic; Leigh syndrome)
- LRRK2: red, (monoallelic; Parkinson disease)
- LRSAM1 (leucine rich repeat and sterile alpha motif containing 1): green, (monoallelic; Charcot-Marie-Tooth disease)
- LRTOMT: green, (biallelic; Deafness, autosomal recessive)
- LTBP4: green, (biallelic; Cutis laxa, autosomal recessive, type IC)
- LUM (lumican): red, (monoallelic; Amyotrophic lateral sclerosis)
- LYST: green, (biallelic; Chediak-Higashi syndrome)
- LYZ: red, (monoallelic; Amyloidosis, systemic)
- MAFB: green, (monoallelic; Multicentric carpotarsal osteolysis syndrome)
- MAGI2: green, (monoallelic; Infantile spasms)
- MAN2B1 (mannosidase alpha class 2B member 1): green, (biallelic; Mannosidosis, alpha)
- MAP2K1: green, (monoallelic; Cardiofaciocutaneous syndrome)
- MAP2K2: green, (monoallelic; Cardiofaciocutaneous syndrome)
- MAPK10: red, (monoallelic; Epileptic encephalopathy)
- MAPT: red, (monoallelic; Dementia, frontotemporal, with or without parkinsonism)
- MARVELD2: green, (biallelic; Deafness, autosomal recessive)
- MAT1A: red, (biallelic; Methionine adenosyltransferase deficiency)
- MATN4: red, (biallelic; Multiple anomalies)
- MBTPS2 (membrane bound transcription factor peptidase, site 2): green, (x-linked; Ichthyosis follicularis, alopecia & photophobia)
- MCCC1: amber, (biallelic; 3-Methylcrotonyl-CoA carboxylase 1 deficiency)
- MCCC2: red, (biallelic; 3-Methylcrotonyl-CoA carboxylase 2 deficiency)
- MCEE: red, (biallelic; Methylmalonyl-CoA epimerase deficiency)
- MCFD2 (multiple coagulation factor deficiency 2, ER cargo receptor complex subunit): green, (biallelic; Factor V and Factor VIII deficiency, combined)
- MCOLN1: green, (biallelic; Mucolipidosis IV)
- MCPH1: green, (biallelic; Microcephaly 1, primary, autosomal recessive)
- MECP2: green, (x-linked; Rett syndrome)
- MED12: green, (x-linked; Intellectual disability)
- MED13L: red, (monoallelic; Transposition of great arteries)
- MED20: red, (monoallelic; Congenital heart disease)
- MED25: green, (biallelic; Basel-Vanagait-Smirin-Yosef syndrome, MIM# 616449; Congenital cataract-microcephaly-naevus flammeus syndrome MONDO:0014643) PMID:25792360 PMID:32816121
- MEFV: green, (biallelic; Mediterranean fever, familial)
- MEGF10 (multiple EGF like domains 10): green, (biallelic; Myopathy, areflexia, respiratory distress, and dysphagia, early-onset)
- MEN1: green, (monoallelic; Multiple endocrine neoplasia I)
- MESP2: red, (biallelic; Spondylocostal dysostosis, autosomal recessive 2)
- MFN2: green, (monoallelic; Charcot-Marie-Tooth disease)
- MFSD8: green, (biallelic; Ceroid lipofuscinosis, neuronal)
- MGAT2 (alpha-1,6-mannosyl-glycoprotein 2-beta-N-acetylglucosaminyltransferase): green, (biallelic; Congenital disorder of glycosylation, type IIa, MIM# 212066; MGAT2-CDG, MONDO:0008908) PMID:8808595 PMID:11228641
- MGP: green, (biallelic; Keutel syndrome)
- MIB1: red, (monoallelic; Left ventricular noncompaction)
- MIR96: red, (monoallelic; Hearing loss)
- MITF: green, (monoallelic; Waardenburg syndrome)
- MKKS: green, (biallelic; Bardet-Biedl syndrome)
- MKS1: green, (biallelic; Meckel syndrome)
- MLC1: green, (biallelic; Megalencephalic leukoencephalopathy)
- MLH1: red, (monoallelic; Lynch syndrome)
- MLPH: red, (biallelic; Griscelli syndrome type 3)
- MLYCD: green, (biallelic; Malonyl-CoA decarboxylase deficiency)
- MMAA: green, (biallelic; Methylmalonic aciduria, vitamin B12-responsive)
- MMAB: green, (biallelic; Methylmalonic aciduria, vitamin B12-responsive, due to defect in synthesis of adenosylcobalamin, cblB complementation type)
- MMACHC: green, (biallelic; Methylmalonic aciduria and homocystinuria, cblC type)
- MMADHC: green, (biallelic; Methylmalonic aciduria and homocystinuria, cblD type)
- MMUT: green, (biallelic; Methylmalonic aciduria, mut(0) type)
- MOCS1: green, (biallelic; Molybdenum cofactor deficiency)
- MOCS2: green, (biallelic; Molybdenum cofactor deficiency)
- MOGS: red, (biallelic; Glucosidase 1 deficiency)
- MPDU1: green, (biallelic; Congenital disorder of glycosylation, type If, MIM# 609180; MPDU1-CDG, MONDO:0012211) PMID:11733564 PMID:11733556
- MPI: green, (biallelic; Congenital disorder of glycosylation 1b)
- MPL (MPL proto-oncogene, thrombopoietin receptor): green, (biallelic; Amegakaryocytic thrombocytopaenia, congenital)
- MPV17: green, (biallelic; Mitochondrial DNA depletion syndrome, hepatic)
- MPZ: green, (monoallelic; Charcot-Marie-Tooth disease)
- MRPS16: red, (biallelic; Mitochondrial respiratory chain disorder)
- MRPS22: red, (biallelic; Mitochondrial respiratory chain disorder)
- MSH2: red, (monoallelic; Lynch syndrome)
- MSH6: red, (monoallelic; Lynch syndrome)
- MSRB3: red, (biallelic; Deafness, autosomal recessive)
- MSX2: green, (monoallelic; Parietal foramina 1)
- MT-ND1: red, (mitochondrial; Leber hereditary optic neuropathy)
- MT-ND4: red, (mitochondrial; Leber hereditary optic neuropathy)
- MT-ND6: red, (mitochondrial; Leber hereditary optic neuropathy)
- MTHFR: amber, (biallelic; Homocystinuria due to MTHFR deficiency)
- MTM1: green, (x-linked; Myotubular myopathy, X-linked)
- MTO1: red, (biallelic; Hypertrophic cardiomyopathy & lactic acidosis)
- MTR: green, (biallelic; Methylmalonic aciduria and homocystinuria)
- MTRR: green, (biallelic; Methylmalonic aciduria and homocystinuria)
- MTTP: green, (biallelic; Abetalipoproteinaemia)
- MUC5B: red, (monoallelic; Pulmonary fibrosis, idiopathic)
- MUSK: green, (biallelic; Congenital myasthenic syndrome)
- MUTYH: green, (biallelic; MUTYH-associated polyposis)
- MVK: green, (biallelic; Hyperimmunoglobulin D and periodic fever syndrome)
- MYBPC1: green, (both monoallelic and biallelic; Arthrogryposis, distal, type 1B 614335; Lethal congenital contracture syndrome 4, MIM# 614915) PMID:20045868 PMID:22610851
- MYBPC3: red, (monoallelic; Cardiomyopathy, familial hypertrophic; Cardiomyopathy, dilated)
- MYCN: green, (monoallelic; Feingold syndrome)
- MYH11: amber, (monoallelic; Aortic aneurysm, familial thoracic 4)
- MYH14: green, (monoallelic; Deafness, autosomal dominant)
- MYH2: green, (biallelic; Proximal myopathy and ophthalmoplegia)
- MYH3: green, (monoallelic; Arthrogryposis, distal)
- MYH6: red, (monoallelic; Cardiomyopathy, familial hypertrophic; Atrial septal defect)
- MYH7: green, (monoallelic; Cardiomyopathy, hypertrophic, 1, OMIM:192600; Laing early-onset distal myopathy, MONDO:0008050)
- MYH9: green, (monoallelic; Macrothrombocytopenia and progressive sensorineural deafness)
- MYL2: amber, (monoallelic; Cardiomyopathy, familial hypertrophic, 10)
- MYL3: amber, (monoallelic; Cardiomyopathy, familial hypertrophic, 8)
- MYLK: amber, (monoallelic; Aortic aneurysm, familial thoracic 7)
- MYLK2: red, (unknown; Cardiomyopathy, hypertrophic)
- MYO15A: green, (biallelic; Sensorineural hearing loss)
- MYO1C: red, (biallelic; Sensorineural hearing loss)
- MYO1E: red, (biallelic; Focal segmental glomerulosclerosis)
- MYO1F: red, (biallelic; Sensorineural hearing loss)
- MYO3A: green, (biallelic; Sensorineural hearing loss)
- MYO5A: red, (biallelic; Griscelli syndrome)
- MYO6: green, (biallelic; Deafness)
- MYO7A: green, (biallelic; Usher syndrome)
- MYOM1: red, (monoallelic; Cardiomyopathy, hypertrophic)
- MYOT (myotilin): red, (monoallelic; Myofibrillar myopathy)
- MYOZ2: red, (monoallelic; Cardiomyopathy, hypertrophic)
- MYPN (myopalladin): red, (monoallelic; Cardiomyopathy, hypertrophic; Cardiomyopathy, dilated)
- NAA10: red, (x-linked; N-terminal acetyltransferase deficiency)
- NAA15 (N-alpha-acetyltransferase 15, NatA auxiliary subunit): red, (monoallelic; Congenital heart disease)
- NAGA (alpha-N-acetylgalactosaminidase): green, (biallelic; N-acetylgalactosaminidase alpha deficiency)
- NAGLU (N-acetyl-alpha-glucosaminidase): green, (biallelic; Sanfilippo syndrome type B)
- NAGS: green, (biallelic; N-acetylglutamate synthetase deficiency)
- NBN: green, (biallelic; Nijmegen breakage syndrome)
- NCF1: green, (biallelic; Chronic granulomatous disease)
- NCF2: green, (biallelic; Chronic granulomatous disease)
- NCF4: red, (biallelic; Chronic granulomatous disease)
- NDP: green, (x-linked; Norrie disease)
- NEB: green, (biallelic; Nemaline myopathy)
- NEBL: red, (monoallelic; Cardiomyopathy, dilated)
- NECTIN1: red, (biallelic; Cleft lip / palate)
- NEDD4L: red, (monoallelic; Epilepsy, photosensitive generalised)
- NEFL: green, (monoallelic; Charcot-Marie-Tooth disease)
- NEK1: green, (biallelic; Short-rib thoracic dysplasia 6 with or without polydactyly, MIM# 263520) PMID:21211617 PMID:22499340
- NEK8 (NIMA related kinase 8): green, (biallelic; Renal-hepatic-pancreatic dysplasia 2, MIM# 615415; MONDO:0014174) PMID:33131162 PMID:23418306
- NEU1: green, (biallelic; Sialidosis)
- NEUROG3: green, (biallelic; Diarrhoea 4, malabsorptive, congenital, MIM# 610370) PMID:16855267 PMID:32574610
- NEXN: red, (monoallelic; Cardiomyopathy, familial hypertrophic; Cardiomyopathy, dilated)
- NF1: green, (monoallelic; Neurofibromatosis, type 1)
- NF2: green, (monoallelic; Neurofibromatosis 2)
- NFATC1: red, (biallelic; Congenital heart disease)
- NGLY1 (N-glycanase 1): green, (biallelic; Developmental delay, multifocal epilepsy & abnormal liver function)
- NHEJ1: green, (biallelic; Severe combined immunodeficiency with microcephaly, growth retardation, and sensitivity to ionizing radiation)
- NHERF1: red, (monoallelic; Nephrolithiasis/osteoporosis, hypophosphatemic, 2)
- NHLRC1: green, (biallelic; Myoclonic epilepsy of Lafora)
- NHP2: red, (biallelic; Dyskeratosis congenita)
- NIN: red, (biallelic; Seckel syndrome)
- NIPAL4: green, (biallelic; Ichthyosis, autosomal recessive)
- NIPBL: green, (monoallelic; Cornelia de Lange syndrome)
- NKX2-1: green, (monoallelic; Choreoathetosis, hypothyroidism, and neonatal respiratory distress)
- NKX2-5: amber, (monoallelic; Congenital heart disease)
- NKX3-2 (NK3 homeobox 2): red, (biallelic; Spondylo-megaepiphyseal-metaphyseal dysplasia)
- NLGN3: red, (unknown; Autism)
- NLGN4X: red, (unknown; Autism)
- NLRP7: red, (biallelic; Hydatidiform mole)
- NME8: red, (biallelic; Ciliary dyskinesia, primary)
- NOG: green, (monoallelic; Symphalangism, proximal, 1A)
- NOP10: red, (biallelic; Dyskeratosis congenita)
- NOTCH1: red, (monoallelic; Aortic valve disease)
- NOTCH2 (notch receptor 2): green, (monoallelic; Hajdu-Cheney syndrome)
- NOTCH3: green, (monoallelic; Cerebral arteriopathy with subcortical infarcts and leukoencephalopathy)
- NPC1: green, (biallelic; Niemann-Pick disease type C1)
- NPC2: green, (biallelic; Niemann-Pick disease type C2)
- NPHP1: green, (biallelic; Nephronophthisis)
- NPHP3: green, (biallelic; Nephronophthisis)
- NPHP4: green, (biallelic; Nephronophthisis)
- NPHS1: green, (biallelic; Congenital nephrotic syndrome, Finnish type)
- NPPA: red, (monoallelic; Atrial fibrillation)
- NR0B1: green, (x-linked; Congenital adrenal hypoplasia)
- NR1H4: red, (biallelic; Cholestasis, infantile)
- NRG1: red, (monoallelic; Hirschsprung disease)
- NRXN1: red, (unknown; Autism)
- NSD1: green, (monoallelic; Sotos syndrome)
- NSDHL (NAD(P) dependent 3-beta-hydroxysteroid dehydrogenase NSDHL): red, (x-linked; CHILD syndrome; CK syndrome)
- NTRK1: green, (biallelic; Congenital insensitivity to pain with anhidrosis MIM#256800)
- NUB1: red, (monoallelic; Congenital heart disease)
- NUP155: red, (biallelic; Atrial fibrillation)
- NUP62 (nucleoporin 62): red, (biallelic; Striatonigral degeneration, infantile)
- OBSL1: green, (biallelic; 3-M syndrome)
- OCA2: green, (biallelic; Albinism, oculocutaneous)
- OCRL: green, (x-linked; Lowe oculocerebrorenal syndrome)
- ODAD2: green, (biallelic; Primary ciliary dyskinesia)
- OFD1: green, (x-linked; Oral-facial-digital syndrome)
- OPA1 (OPA1 mitochondrial dynamin like GTPase): green, (monoallelic; Optic atrophy 1)
- OPA3: red, (monoallelic; Optic atrophy 3 with cataract; 3-methylglutaconic aciduria, type III)
- ORC1: green, (biallelic; Meier-Gorlin syndrome)
- ORC4: red, (biallelic; Meier-Gorlin syndrome)
- ORC6: red, (biallelic; Meier-Gorlin syndrome)
- OSMR: green, (monoallelic; Amyloidosis, primary cutaneous)
- OSTM1: green, (biallelic; Osteopetrosis)
- OTC: green, (x-linked; Ornithine transcarbamylase deficiency)
- OTOA (otoancorin): green, (biallelic; Deafness, autosomal recessive)
- OTOF: green, (biallelic; Deafness, autosomal recessive)
- OTOG (otogelin): red, (biallelic; Deafness, autosomal recessive)
- OTOGL: green, (biallelic; Deafness, autosomal recessive)
- OTUD4: red, (biallelic; Hypogonadotropic hypogonadism, ataxia & dementia)
- P2RX2: red, (monoallelic; Hearing loss)
- P2RY12: green, (both monoallelic and biallelic; Bleeding disorder, platelet-type, 8, MIM# 609821; MONDO:0012354) PMID:11196645 PMID:12578987
- PABPN1: red, (biallelic; Oculopharyngeal muscular dystrophy)
- PAH: green, (biallelic; Phenylketonuria)
- PAK3: green, (x-linked; Mental retardation syndrome, X-linked)
- PALB2: green, (biallelic; Fanconi anemia, complementation group N, MIM# 610832) PMID:17200671
- PANK2: green, (biallelic; Neurodegeneration with brain iron accumulation 1)
- PAX3: green, (monoallelic; Waardenburg syndrome)
- PAX6: green, (monoallelic; Aniridia)
- PAX8: green, (monoallelic; Hypothyroidism, congenital, due to thyroid dysgenesis or hypoplasia)
- PC: green, (biallelic; Pyruvate carboxylase deficiency)
- PCCA: green, (biallelic; Propionicacidemia)
- PCCB: green, (biallelic; Propionicacidemia)
- PCDH15: green, (biallelic; Usher syndrome)
- PCNT: green, (biallelic; Microcephalic osteodysplastic primordial dwarfism type 2)
- PCSK9: amber, (monoallelic; Hypercholesterolemia)
- PDE11A: red, (monoallelic; Adrenocortical hyperplasia)
- PDE4D: green, (monoallelic; Acrodysostosis 2, with or without hormone resistance)
- PDHA1: green, (x-linked; Pyruvate dehydrogenase deficiency)
- PDHX: green, (biallelic; Pyruvate dehydrogenase complex deficiency)
- PDLIM3: red, (monoallelic; Cardiomyopathy, dilated)
- PDP1: red, (biallelic; Pyruvate dehydrogenase phosphatase deficiency)
- PDSS1 (decaprenyl diphosphate synthase subunit 1): red, (biallelic; Deafness - encephaloneuropathy - obesity - valvulopathy Neonatal)
- PDSS2: red, (biallelic; Leigh syndrome with nephropathy and COQ10 deficiency)
- PDX1: green, (biallelic; Pancreatic agenesis, MIM# # 260370)
- PDZD7: green, (biallelic; Usher syndrome)
- PEX1: green, (biallelic; Zellweger syndrome)
- PEX10 (peroxisomal biogenesis factor 10): green, (biallelic; Zellweger syndrome)
- PEX11B: red, (biallelic; Peroxisome biogenesis disorder)
- PEX12: green, (biallelic; Zellweger syndrome)
- PEX13 (peroxisomal biogenesis factor 13): green, (biallelic; Zellweger syndrome)
- PEX14: red, (biallelic; Zellweger syndrome)
- PEX16: red, (biallelic; Zellweger syndrome)
- PEX19: red, (biallelic; Zellweger syndrome)
- PEX2: green, (biallelic; Zellweger syndrome)
- PEX26: green, (biallelic; Zellweger syndrome)
- PEX3: green, (biallelic; Zellweger syndrome)
- PEX5: green, (biallelic; Zellweger syndrome)
- PEX6 (peroxisomal biogenesis factor 6): green, (biallelic; Zellweger syndrome)
- PEX7: green, (biallelic; Rhizomelic chondrodysplasia punctata; Refsum disease)
- PFKM: green, (biallelic; Glycogen storage disease 7)
- PHF6: green, (x-linked; Borjeson-Forssman-Lehmann syndrome)
- PHKA1 (phosphorylase kinase regulatory subunit alpha 1): red, (x-linked; Phosphorylase kinase deficiency)
- PHKA2: green, (x-linked; Phosphorylase kinase deficiency)
- PHKB: green, (biallelic; Phosphorylase kinase deficiency)
- PHKG2: green, (biallelic; Phosphorylase kinase deficiency)
- PHOX2A: red, (monoallelic; Fibrosis of extraocular muscles, congenital)
- PHOX2B: amber, (monoallelic; Central hypoventilation syndrome)
- PHYH: green, (biallelic; Refsum disease)
- PIEZO2: green, (monoallelic; Arthrogryposis, distal, type 5)
- PIGA (phosphatidylinositol glycan anchor biosynthesis class A): green, (x-linked; Multiple congenital anomalies-hypotonia-seizures syndrome 2, MIM# 300868, MONDO:0010466) PMID:22305531 PMID:24357517
- PIK3CD (phosphatidylinositol-4,5-bisphosphate 3-kinase catalytic subunit delta): green, (monoallelic; Immunodeficiency 14, MIM # 615513)
- PINK1: green, (biallelic; Parkinson disease 6, early onset)
- PJVK: green, (biallelic; Hearing loss)
- PKD1: green, (monoallelic; Polycystic kidney disease)
- PKD2: green, (monoallelic; Polycystic kidney disease)
- PKHD1: green, (biallelic; Polycystic kidney and hepatic disease)
- PKLR: green, (biallelic; Pyruvate kinase deficiency)
- PKP2: amber, (monoallelic; Arrhythmogenic right ventricular dysplasia 9)
- PLA2G6: green, (biallelic; Infantile neuroaxonal dystrophy 1)
- PLCE1: green, (biallelic; Nephrotic syndrome)
- PLEC: green, (biallelic; Muscular dystrophy; Epidermolysis bullosa simplex)
- PLG: green, (both monoallelic and biallelic; Hereditary angioedema-4 (HAE4), MIM#619360; Plasminogen deficiency, type I, MIM# 217090) PMID:28795768 PMID:29548426
- PLN: red, (monoallelic; Cardiomyopathy, familial hypertrophic; Cardiomyopathy, dilated)
- PLOD1: green, (biallelic; Ehlers-Danlos syndrome, kyphoscoliotic type)
- PLOD2: red, (biallelic; Bruck syndrome)
- PLP1: green, (x-linked; Spastic paraplegia 2, X-linked; Pelizaeus-Merzbacher disease)
- PLS1 (plastin 1): green, (monoallelic; Deafness)
- PMM2: green, (biallelic; Congenital disorder of glycosylation, type Ia)
- PMP22: green, (monoallelic; Charcot-Marie-Tooth disease)
- PMS2: red, (monoallelic; Lynch syndrome)
- PNKD: green, (monoallelic; Paroxysmal nonkinesiogenic dyskinesia)
- PNKP: green, (biallelic; Microcephaly - seizures - developmental delay)
- PNPLA1: red, (biallelic; Ichthyosis, autosomal recessive congenital)
- PNPO: green, (biallelic; Epileptic encephalopathy, neonatal)
- PODXL: red, (monoallelic; Focal and segmental glomerulosclerosis)
- POLG: green, (biallelic; POLG-Related Ataxia Neuropathy Spectrum Disorders)
- POLH: green, (biallelic; Xeroderma pigmentosum)
- POMC: red, (biallelic; Proopiomelanocortin deficiency)
- POMGNT1: green, (biallelic; Muscular dystrophy-dystroglycanopathy (limb-girdle), type C, 3; Muscular dystrophy-dystroglycanopathy (congenital with brain and eye anomalies))
- POMT1: green, (biallelic; Walker-Warburg syndrome; Muscular dystrophy-dystroglycanopathy (limb-girdle), type C, 1)
- POMT2 (protein O-mannosyltransferase 2): green, (biallelic; Muscular dystrophy-dystroglycanopathy (limb-girdle), type C, 2)
- POPDC1: red, (monoallelic; Congenital heart disease)
- POR: green, (biallelic; Disordered steroidogenesis with and without Antley-Bixler syndrome)
- PORCN: green, (x-linked; Focal dermal hypoplasia)
- POU1F1: green, (biallelic; Pituitary hormone deficiency)
- POU3F4: green, (x-linked; Deafness, X-linked)
- POU4F3: green, (monoallelic; Deafness, autosomal dominant)
- PPOX: red, (monoallelic; Porphyria variegata)
- PPT1 (palmitoyl-protein thioesterase 1): green, (biallelic; Neuronal ceroid lipofuscinosis)
- PQBP1 (polyglutamine binding protein 1): green, (x-linked; Mental retardation)
- PRDM16: red, (monoallelic; Left ventricular noncompaction)
- PREPL: red, (biallelic; Hypotonia - cystinuria syndrome)
- PRF1: green, (biallelic; Hemophagocytic lymphohistiocytosis, familial, 2)
- PRICKLE1: red, (biallelic; Epilepsy, progressive myoclonic 1B)
- PRKAG2: red, (monoallelic; Glycogen storage disease of heart, lethal congenital; Wolff-Parkinson-White syndrome)
- PRKAR1A: green, (monoallelic; Carney complex)
- PRKCSH: red, (monoallelic; Polycystic liver disease)
- PROC: green, (biallelic; Thrombophilia due to protein C deficiency)
- PRODH: red, (biallelic; Hyperprolinemia, type I)
- PROKR2: green, (monoallelic; Hypogonadotropic hypogonadism)
- PROP1: green, (biallelic; Pituitary hormone deficiency, combined, 2)
- PROS1: green, (biallelic; Protein S deficiency)
- PRPS1: red, (x-linked; Arts syndrome; Charcot-Marie-Tooth disease)
- PRRX1: red, (monoallelic; Agnathia-otocephaly complex)
- PRX: green, (biallelic; Charcot-Marie-Tooth disease)
- PSAP: green, (biallelic; Metachromatic leukodystrophy)
- PSAT1: red, (biallelic; Phosphoserine aminotransferase deficiency)
- PSEN1: red, (monoallelic; Alzheimer disease, type 3)
- PSEN2: red, (monoallelic; Alzheimer disease, type 4)
- PTCH1: green, (monoallelic; Nevoid basal cell carcinoma syndrome)
- PTEN: green, (monoallelic; Cowden disease; Bannayan-Riley-Ruvalcaba syndrome)
- PTH1R: green, (monoallelic; Metaphyseal chondrodysplasia)
- PTPN11: green, (monoallelic; Noonan syndrome)

Parent terms: is a Screening
